# 339 min post first-cleavage Ce

Organism: Caenorhabditis elegans
Source: WormBase development annotations

The time period encompassing the 339th minute post first cleavage at 20 Centigrade with respect to Sulston's lineage tree.

Genes expressed at this stage: WBPaper00040986 (57):
- alr-1 (Homeobox ARX homolog alr-1)
- ama-1 (DNA-directed RNA polymerase II subunit RPB1)
- attf-4 (AT hook-containing protein attf-4)
- C25D7.10 (TPT domain-containing protein)
- C50F7.5 (Basic proline-rich protein)
- cdc-5L (Cell division cycle 5-like protein)
- ceh-16 (Homeobox protein engrailed-like ceh-16)
- ceh-21 (Homeobox protein ceh-21)
- ceh-41 (Homeobox domain-containing protein)
- ceh-43 (Homeobox domain-containing protein;Homeobox protein ceh-43)
- ceh-6 (Homeobox protein ceh-6)
- cep-1 (Transcription factor cep-1)
- cnd-1 (Neurogenic differentiation factor 1)
- dhhc-10 (Palmitoyltransferase)
- die-1 (C2H2-type domain-containing protein)
- dsl-1 (Delta-like protein dsl-1)
- egl-27 (Egg-laying defective protein 27;GATA-type domain-containing protein)
- egl-5 (Homeobox protein egl-5)
- elt-1 (GATA-type domain-containing protein;Transcription factor elt-1)
- elt-6 (Transcription factor elt-6)
- eor-1 (C2H2-type domain-containing protein;Zinc finger protein)
- F21D5.9 (C2H2-type domain-containing protein)
- fkh-4 (Forkhead box protein fkh-4)
- gadr-1 (pseudo)
- ges-1 (Gut esterase 1)
- glp-1 (glp-1/Notch intracellular domain)
- lin-26 (Transcription factor lin-26)
- lin-32 (Protein lin-32)
- lin-39 (Homeobox protein lin-39)
- lsy-27 (Zinc finger protein lsy-27)
- mab-5 (Homeobox protein mab-5)
- madf-10 (MADF domain-containing protein)
- mnm-2 (Zinc finger protein mnm-2)
- moe-3 (CCCH-type zinc finger protein moe-3)
- myrf-2 (Myelin regulatory factor homolog 2, N-terminal)
- nfyb-1 (Nuclear transcription factor Y subunit nfyb-1)
- nhr-171 (Nuclear receptor domain-containing protein)
- nhr-23 (Nuclear hormone receptor family member nhr-23)
- nhr-25 (Nuclear hormone receptor family member nhr-25)
- nhr-49 (NR LBD domain-containing protein;Nuclear hormone receptor family member nhr-49)
- nhr-68 (NR LBD domain-containing protein;Nuclear hormone receptor family member nhr-68)
- nhr-69 (Nuclear hormone receptor family member nhr-69)
- pal-1 (Homeobox protein pal-1)
- pgp-3 (Multidrug resistance protein pgp-3)
- pha-4 (Defective pharyngeal development protein 4)
- R144.3 (C2H2-type domain-containing protein)
- rad-54.L2 (Helicase ARIP4;Helicase ATP-binding domain-containing protein)
- rbm-26 (C3H1-type domain-containing protein;RRM domain-containing protein)
- saeg-2 (Suppressor of activated egl-4 protein 2)
- sdz-28 (BTB domain-containing protein)
- sup-37 (C2H2-type domain-containing protein)
- swsn-7 (ARID domain-containing protein;SWI/SNF chromatin remodeling complex subunit swsn-7)
- tbx-8 (T-box transcription factor tbx-8)
- tps-2 (Alpha,alpha-trehalose-phosphate synthase;Trehalose-6-phosphate phosphatase C-terminal domain-containing protein)
- ttx-3 (LIM/homeobox protein ttx-3)
- unc-130 (Forkhead box protein unc-130)
- zip-8 (bZIP transcription factor 8)

Identifier: WBls:0000450
Parent terms: is a occurrent; is a C. elegans life stage occurring during enclosing embryo; part of enclosing embryo Ce
